endochondral bone growth
Gallus gallus, Gene Ontology annotations

The increase in size or mass of an endochondral bone that contributes to the shaping of the bone.

Identifier: GO:0003416
Parent terms: is a bone growth
Child terms with annotated genes: growth plate cartilage development (12)
Aspect: biological process
Evidence codes: IEA electronic annotation

Genes annotated directly (1):
- DDR2 (discoidin domain receptor tyrosine kinase 2): involved in, IEA

Further genes annotated to more specific terms (12):
- STC1 (stanniocalcin 1)
- CER1 (cerberus 1, DAN family BMP antagonist)
- ANXA2 (annexin A2)
- CTDSPL2 (CTD small phosphatase like 2)
- A0A8V0ZYL9
- SDC3 (syndecan 3)
- NPR2 (natriuretic peptide receptor 2)
- SOX9 (SRY-box 9)
- SHH (sonic hedgehog)
- NPPC (natriuretic peptide C)
- ATF2 (activating transcription factor 2)
- TSKU (tsukushi, small leucine rich proteoglycan)
